Relations of Homo sapiens PAGE2B in curated interaction databases, through Pathway Commons

PAGE2B interacts with CACNA2D3 (BioGRID) [PMID 33961781]; CRMP1 (BioGRID) [PMID 33961781]; RPL36A (BioGRID) [PMID 33961781]; SFSWAP (BioGRID) [PMID 33961781].